PMC10313373-jci-133-164637-s072.pdf-18-TERF1 TERF1
Homo sapiens, Enrichr library Rummagene transcription factors

Study: PMC10313373
Set type: gene sets mined from supplementary tables of open-access papers
Resource: https://rummagene.com/

Genes (175):
RNF13, LUC7L3, TPP1, SMARCA2, MAGED1, VEGFB, LBR, ANP32CP, ADSL, DNALI1, PRIM1, CSTPP1, GNL3, RPAIN, PHF14, SRD5A1, ENY2, KDELR2, MYL12B, LIPA, COMMD3, RTRAF, TWF1, TM9SF1, PFDN2,
SYNJ2, SGCB, CDCA7L, LITAF, TMEM59, NFKB1, SLC43A2, GPATCH4, MAD2L2, IFT22, SLC7A11, LRP1, NOPCHAP1, WARS1, ACBD5, ATP6V1F, SEPTIN11, MXD4, DNAJC15, BRIX1, TRIM28, GPC3, PAM16, PTTG1IP, SEMA6A,
RNF181, PGAM4, ARID3A, RAB31, SSB, ELOVL1, NDUFAF4, RRP15, CKAP4, GLRX3, PPM1G, TOMM40, SEZ6L2, MSRB3, CITED2, ARID5B, NEK6, GCLM, CECR2, MIDN, HADHA, JUNB, ZMYND8, U2SURP, MT-ND4,
POU3F2, ZEB1, FAS, GALNT2, MLF1, UBA2, KRAS, KDM1A, COX5B, CENPU, RBM17, GNS, CBX3, H1-10, SNRPA, CDC6, ACOT7, AGGF1, CD82, MAP9, DDR1, SYNE2, ZMAT3, CORO2B, CDC42EP3,
PREX1, THYN1, TPM1, SMARCA5, HEBP1, ITGB8, NPM3, TPD52, CAMK1D, MRPL42, GPC1, MGAT4B, NRCAM, SLC25A5, STUB1, TMEM134, CHMP4BP1, RER1, ERLEC1, PPAT, CDKN2B, MYH10, TAGLN2, LRRN3, ECE1,
PLSCR1, GCSH, PBX1, AP1S1, RAB2A, SCP2, POP7, CDKN2A, PRDX5, SSR3, RPS21, RAD51AP1, PKIA, PRR7, RPL18A, VGF, RSL24D1, XRCC6, MTURN, ANP32A, RAB22A, FRMD4A, AK1, SNRNP40, BCL2L12,
CHMP4B, SEPTIN2, ATP6V0E1, NR2F6, MAGOH, RPL10A, SGPL1, SYNM, ABCA1, MT-CO3, PCNA, PGAM1, HNRNPA0, PLS3, SRSF10, FHL1, NUCB2, ETV5, PNRC1, MYL12A, IRS2, RNPS1, MTF2, TCTN1, SOD2
